# 19014521-TableS6c

Organism: Homo sapiens
Source: Harmonizome dataset GeneSigDB Published Gene Signatures
Set type: PubMedID
Association: gene-PubMedID associations by PubMedID of publication reporting gene signature
Measurement: association by data aggregation

Genes (63):
- ASF1B (anti-silencing function 1B histone chaperone)
- ASPM (assembly factor for spindle microtubules)
- AURKA (aurora kinase A)
- AURKB (aurora kinase B)
- BIRC5 (baculoviral IAP repeat containing 5)
- BUB1 (BUB1 mitotic checkpoint serine/threonine kinase)
- BUB1B (BUB1 mitotic checkpoint serine/threonine kinase B)
- CCNA2 (cyclin A2)
- CCNB1 (cyclin B1)
- CCNB2 (cyclin B2)
- CCNE2 (cyclin E2)
- CDC20 (cell division cycle 20)
- CDC45 (cell division cycle 45)
- CDCA3 (cell division cycle associated 3)
- CDCA8 (cell division cycle associated 8)
- CDK1 (cyclin dependent kinase 1)
- CDKN3 (cyclin dependent kinase inhibitor 3)
- CENPA (centromere protein A)
- CENPF (centromere protein F)
- CENPU (centromere protein U)
- CEP55 (centrosomal protein 55)
- DLGAP5 (DLG associated protein 5)
- DTL (denticleless E3 ubiquitin protein ligase adapter)
- ECT2 (epithelial cell transforming 2)
- ESPL1 (extra spindle pole bodies like 1, separase)
- EXO1 (exonuclease 1)
- FOXM1 (forkhead box M1)
- GTSE1 (G2 and S-phase expressed 1)
- H2AZ1 (H2A.Z variant histone 1)
- HJURP (Holliday junction recognition protein)
- KIF11 (kinesin family member 11)
- KIF15 (kinesin family member 15)
- KIF18B (kinesin family member 18B)
- KIF20A (kinesin family member 20A)
- KIF2C (kinesin family member 2C)
- KIF4A (kinesin family member 4A)
- KPNA2 (karyopherin subunit alpha 2)
- MAD2L1 (mitotic arrest deficient 2 like 1)
- MCM10 (minichromosome maintenance 10 replication initiation factor)
- MELK (maternal embryonic leucine zipper kinase)
- MKI67 (marker of proliferation Ki-67)
- MYBL2 (MYB proto-oncogene like 2)
- NCAPG (non-SMC condensin I complex subunit G)
- NCAPH (non-SMC condensin I complex subunit H)
- NEK2 (NIMA related kinase 2)
- NEO1 (neogenin 1)
- NUSAP1 (nucleolar and spindle associated protein 1)
- PBK (PDZ binding kinase)
- PCLAF (PCNA clamp associated factor)
- PCNA (proliferating cell nuclear antigen)
- PLK1 (polo like kinase 1)
- PRC1 (protein regulator of cytokinesis 1)
- PTTG1 (PTTG1 regulator of sister chromatid separation, securin)
- RACGAP1 (Rac GTPase activating protein 1)
- RAD51AP1 (RAD51 associated protein 1)
- RRM2 (ribonucleotide reductase regulatory subunit M2)
- TACC3 (transforming acidic coiled-coil containing protein 3)
- TOP2A (DNA topoisomerase II alpha)
- TPX2 (TPX2 microtubule nucleation factor)
- TRIP13 (thyroid hormone receptor interactor 13)
- TTK (TTK protein kinase)
- UBE2C (ubiquitin conjugating enzyme E2 C)
- ZWINT (ZW10 interacting kinetochore protein)

Study: PMID:19014521
Link: http://genesigdb.org/genesigdb/signaturedetail.jsp?signatureId=19014521-TableS6c
